# hereditary lymphedema IC

Organism: Homo sapiens
Source: Rat Genome Database disease ontology annotations
Evidence codes: IAGP association of genotype and phenotype

A hereditary lymphedema characterized by autosomal dominant inheritance that has material basis in mutation in the GJC2 gene on chromosome 1q42.

Genes annotated directly (1):
- GJC2 (gap junction protein gamma 2): IAGP from ClinVar; IAGP from OMIM; IAGP from ClinVar PMID:25741868

Identifier: DOID:0070208
Synonyms: LMPH1C; LYMPHATIC MALFORMATION 3
Parent terms: is a hereditary lymphedema; is a autosomal dominant disease
